Gene set: cGMP transport (GO:0070731)
Species: Drosophila melanogaster
Database: FlyEnrichr library GO Biological Process GeneRIF Predicted zscore
Set type: genes predicted for the term from their co-expression with genes already linked to it

Genes (41):
- Acsl (Acyl-CoA synthetase long-chain)
- Ae2 (Anion exchanger 2)
- Als2 (Amyotrophic lateral sclerosis 2)
- Amph (Amphiphysin)
- anchor (anchor)
- Atg1 (Autophagy-related 1)
- bgm (bubblegum)
- CG3632 (uncharacterized protein)
- CG6178 (uncharacterized protein)
- cnc (cap-n-collar)
- Fbxl4 (F box and leucine-rich-repeat gene 4)
- foxo (forkhead box, sub-group O)
- HDAC6 (Histone deacetylase 6)
- inaE (inactivation no afterpotential E)
- Jabba (jabba)
- Kap3 (Kinesin associated protein 3)
- lap (like-AP180)
- List (Lithium-inducible SLC6 transporter)
- Lpin (Lipin)
- LpR1 (Lipophorin receptor 1)
- Lrrk (Leucine-rich repeat kinase)
- Lsd-2 (Lipid storage droplet-2)
- Marf (Mitochondrial assembly regulatory factor)
- Mctp (Multiple C2 domain and transmembrane region protein)
- Mtpbeta (Mitochondrial trifunctional protein beta subunit)
- mxt (mextli)
- Nep3 (Neprilysin 3)
- Nost (Nostrin)
- par-1 (par-1)
- Pkn (Protein kinase N)
- Plc21C (Phospholipase C at 21C)
- pyd3 (pyd3)
- Rift (Riboflavin transporter)
- Shal (Shaker cognate l)
- stmA (stambha A)
- unc-104 (uncoordinated-104)
- Wdr62 (WD repeat domain 62)
- whd (withered)
- wit (wishful thinking)
- wkd (whacked)
- wrd (well-rounded)
